# Dyschromatosis universalis hereditaria

Organism: Homo sapiens
Source: Enrichr library Rare Diseases GeneRIF ARCHS4 Predictions
Set type: genes associated with a disease
Resource: https://www.ncbi.nlm.nih.gov/gene/about-generif

Genes (200):
SUPT6H, ATG9A, SMG5, MYO1C, U2AF2, RAVER1, NEURL4, PPP1R9B, EIF3B, CCDC71, USP5, AKT1S1, CHERP, SENP3, SEC61A1, SELENON, PLCG1, SMARCD1, TKT, AP3D1, PLXNB2, PIEZO1, CLUH, CHPF, PRRC2B,
DAG1, BLTP2, DNAJC5, PHRF1, DCAF15, TCF3, CTDNEP1, RANGAP1, TRIM28, POLR2A, AARS1, UPF1, CNOT12, LRRC59, TMEM63B, GCN1, FBXL19, NOMO1, PRRC2A, FSCN1, MTA1, TBC1D9B, PRR12, ABL1, EPHB4,
SREBF2, DAPK3, CNOT3, P4HB, MOGS, CPSF7, TAF15, ZDHHC5, BCAR1, LARP1, LASP1, GIPC1, UBQLN4, NELFB, SYMPK, HNRNPUL2-BSCL2, CCAR2, PNPLA6, PTMS, CLTC, SF3A2, KDM5C, KLC2, GANAB, GBF1,
BSG, FLII, EIF4G1, AKT1, SBF1, MLLT1, ZNF664, HNRNPUL2, SEC16A, CARM1, CLPTM1, VARS1, RNF40, ARHGAP35, DVL1, DDX54, GRINA, BCL9L, HDGF, PKM, SLC4A2, HCFC1, EEF2, CAPNS1, PBX2,
DVL3, NCOR2, DYNLL2, NACC1, ZC3H7B, ZNF865, ATN1, FAM168B, ATXN7L3, MGAT4B, SCAF1, GTF3C1, SZRD1, SEPTIN9, ZNF768, AP1S1, PRKCSH, SLC39A7, PIP5K1A, GSK3A, LMNB2, HIRA, MYBBP1A, PIK3R2, PCNX3,
GATAD2A, APH1A, ANAPC2, KHSRP, GNB2, RUSF1, PSMD3, TNPO2, PPP6R1, UBTF, UBE2Z, LSM14B, INPPL1, CHD3, INTS1, PTPN23, STRN4, KLF16, RNF187, TMEM250, ANKRD52, SMARCD2, RAB5C, CIC, PES1,
ACIN1, MINK1, PRPF19, MAZ, HUWE1, UBA1, ISY1-RAB43, ATXN2L, MARK2, LONP1, TRAF7, CD81, HNRNPUL1, CSNK1G2, OGFR, FAM120A, BTBD2, SDF4, HNRNPL, CDC34, IRAK1, CENPB, NDST1, GIT1, NOP9,
ERF, REPIN1, SPINDOC, PPDPF, HDLBP, RAD23B, GNB1, PRKACA, SURF4, GPR107, PTPA, ACTN4, ARF3, TMEM259, NFE2L1, USP19, TAOK2, PTBP1, BAG6, CDC42BPB, CEP170B, RAB1B, SCRIB, PRPF8, RAB35
